Organism: Candida tropicalis MYA-3404
Source: Gene Ontology annotations
Aspect: molecular function
Evidence codes: IEA electronic annotation

Genes annotated directly (1):
- CST20: enables, IEA

GO term: MAP kinase kinase kinase kinase activity
Catalysis of the phosphorylation of serine and threonine residues in a mitogen-activated protein kinase kinase kinase (MAPKKK), resulting in activation of MAPKKK. MAPKKK signaling pathways relay, amplify and integrate signals from the plasma membrane to the nucleus in response to a diverse range of extracellular stimuli.
Identifier: GO:0008349
Synonyms: MAP4K activity; MAPKKKK
Parent terms: is a protein serine/threonine kinase activity
